# SLC39A7

Organism: Homo sapiens
Source: miEAA, miRTarBase mature

microRNAs (11):
hsa-miR-6715b-3p, hsa-miR-1229-3p, hsa-miR-3681-3p, hsa-miR-340-5p, hsa-miR-3163, hsa-miR-3689e, hsa-miR-3689a-5p, hsa-miR-128-3p, hsa-miR-3689f, hsa-miR-3689b-5p, hsa-miR-216a-3p
